Organism: Homo sapiens
Source: Gene Ontology annotations
Aspect: molecular function
Evidence codes: IBA biological aspect of ancestor; IEA electronic annotation

Genes annotated directly (1):
- IL9 (interleukin 9): enables, IBA; IEA

GO term: interleukin-9 receptor binding
Binding to an interleukin-9 receptor.
Identifier: GO:0005140
Parent terms: is a cytokine receptor binding; is a growth factor receptor binding
